Organism: Homo sapiens
Source: miEAA, GO Annotations indirect mature

microRNAs (100):
- hsa-miR-1-3p
- hsa-miR-10a-5p
- hsa-miR-10b-5p
- hsa-miR-1185-5p
- hsa-miR-1200
- hsa-miR-1238-3p
- hsa-miR-124-3p
- hsa-miR-125a-3p
- hsa-miR-125a-5p
- hsa-miR-130b-5p
- hsa-miR-1324
- hsa-miR-133a-3p
- hsa-miR-145-3p
- hsa-miR-146a-3p
- hsa-miR-150-5p
- hsa-miR-155-3p
- hsa-miR-16-5p
- hsa-miR-186-3p
- hsa-miR-186-5p
- hsa-miR-192-5p
- hsa-miR-21-5p
- hsa-miR-215-5p
- hsa-miR-216b-5p
- hsa-miR-218-1-3p
- hsa-miR-301a-5p
- hsa-miR-301b-5p
- hsa-miR-3167
- hsa-miR-3174
- hsa-miR-3191-5p
- hsa-miR-3198
- hsa-miR-34a-5p
- hsa-miR-3605-5p
- hsa-miR-3679-5p
- hsa-miR-3685
- hsa-miR-378a-5p
- hsa-miR-3921
- hsa-miR-3934-5p
- hsa-miR-424-5p
- hsa-miR-4309
- hsa-miR-4312
- hsa-miR-4324
- hsa-miR-4464
- hsa-miR-4524b-3p
- hsa-miR-4653-3p
- hsa-miR-4653-5p
- hsa-miR-4682
- hsa-miR-4748
- hsa-miR-4753-3p
- hsa-miR-4768-5p
- hsa-miR-497-5p
- hsa-miR-503-5p
- hsa-miR-520g-3p
- hsa-miR-520h
- hsa-miR-544b
- hsa-miR-548a-5p
- hsa-miR-548ab
- hsa-miR-548ad-5p
- hsa-miR-548ae-5p
- hsa-miR-548ak
- hsa-miR-548am-5p
- hsa-miR-548ap-5p
- hsa-miR-548aq-5p
- hsa-miR-548ar-5p
- hsa-miR-548as-5p
- hsa-miR-548au-5p
- hsa-miR-548ay-5p
- hsa-miR-548az-5p
- hsa-miR-548b-5p
- hsa-miR-548bb-5p
- hsa-miR-548c-5p
- hsa-miR-548d-5p
- hsa-miR-548h-5p
- hsa-miR-548i
- hsa-miR-548j-5p
- hsa-miR-548n
- hsa-miR-548o-5p
- hsa-miR-548t-5p
- hsa-miR-548w
- hsa-miR-548y
- hsa-miR-559
- hsa-miR-6071
- hsa-miR-627-3p
- hsa-miR-640
- hsa-miR-670-3p
- hsa-miR-6761-3p
- hsa-miR-6778-3p
- hsa-miR-6790-3p
- hsa-miR-6809-3p
- hsa-miR-6821-3p
- hsa-miR-6825-3p
- hsa-miR-6828-3p
- hsa-miR-6831-3p
- hsa-miR-6833-3p
- hsa-miR-6880-3p
- hsa-miR-764
- hsa-miR-8064
- hsa-miR-876-5p
- hsa-miR-890
- hsa-miR-892a
- hsa-miR-9-3p

microRNA set: bleb (GO:0032059)
